maple syrup urine disease
Homo sapiens, Harmonizome dataset DISEASES Text-mining Gene-Disease Association Evidence Scores

An organic acidemia that is caused by a deficiency of decarboxylase leading to high concentrations of valine, leucine, isoleucine, and alloisoleucine in the blood, urine, and cerebrospinal fluid and characterized by an odor of maple syrup to the urine, vomiting, hypertonicity, severe mental retardation, seizures, and eventually death unless the condition is treated with dietary measures. (Human Disease Ontology, DOID_9269)

Set type: disease
Association: gene-disease associations from automated text-mining of biomedical literature
Measurement: association by text-mining

Genes (59):
BCKDHB, PPM1K, BCKDK, HMGCL, DLD, DBT, BCAT2, MMD, NIPSNAP1, HIBADH, ALDH6A1, OGDH, BCAT1, BTD, HADH, OTC, PTS, GPX5, GPX4, GPX1, HSPD1, MMUT, CUTA, GALE, SLC1A5,
SUOX, ACADS, FGD1, CAT, GFER, QDPR, GFAP, ATP11A, CSN1S1, AGL, GAN, HADHA, HLA-DPB1, NEFH, BCKDHA, GPX3, GALT, PLP1, SELENOS, INS, SOD2, LDHA, OAT, MGAM, CS,
LAMA2, SP1, TAT, PAH, MPIG6B, HEXA, MTHFR, S100B, PTPA
